Organism: Homo sapiens
Source: miEAA, NPInter mature

microRNAs (1):
- hsa-miR-302a-3p

microRNA set: ADAR1
